PMC9795334-mmc3.xlsx-Sheet1-HSC 3Hr DOWN
Homo sapiens, Enrichr library Rummagene signatures

Study: PMC9795334
Set type: gene sets mined from supplementary tables of open-access papers
Resource: https://rummagene.com/

Labelled down (222):
PFKL RBL2 RAB27B ANG ZFAND1 NDN ITIH5 RAB40AL MYO1F PHACTR2 RGS18 TERT GMPR PER3 PDK1 ATP13A2 DBP ISLR KLHL13 CNPY4 LST1 MAMDC2 MANSC1 LAIR2 UNG
FHL1 SIRT5 DIO2 NXNL2 SULT1A2 NDRG3 HDAC11 PLP1 MMRN1 COQ8A PHLDA2 ST3GAL6 GALM DNTT DNMT3B TRAPPC9 PRTN3 VPREB1 ANP32A ANGPT1 TMEM205 NEO1 SLC68A1 EMILIN1 ARHGAP45
MCCC1 ATP23 DUT ARRB1 RCN2 SASH3 RAB6B P4HTM ACOT1 DYNC2LI1 OBSCN TCEAL1 RNF144B CRYZ TTLL1 BRD8 AKR1B10 PAQR7 TRIM47 BDH2 PINK1 PATZ1 CCND3 SIK1 RNASE6
CD27 PSMD13 RNASE4 RIPOR2 KCTD1 ACYP1 NCEH1 MYB ARHGAP26 IPO11 RBP1 NICN1 GIMAP1 RAB40A PRKD2 PATJ LTB CHCHD7 TNIK LAIR1 AKR1B15 ACOT2 CMTM7 BPHL IMPA2
IL16 HNMT LRRN4 CLEC1A H2AZ2 ALDH6A1 IGF1 AFAP1L1 CORO7 SULT1A3 SSBP2 RARB PHLDB2 RAB38 KAZALD1 TSPAN32 PGR ART4 PRDX6 SOX6 GM2A METTL8 SULT1A4 CD79B KIZ
SNAP47 CEP97 SELENBP1 ADGRG1 IGF1R PAFAH1B3 CNRIP1 SLC22A3 CCDC69 LRRCC1 IL15 H2AC25 PRR15 RAB40B PRKRA HAGHL CBR4 CELF2 P3H3 ITSN1 DGKG RWDD3 LYL1 MTERF2 PABPC4L
HACD4 RUNX1T1 SPO11 CAVIN2 DPP4 KCTD14 RCBTB2 DAPP1 FKBP7 SCRN3 ITGA4 PSMA8 TMEM176A RAPGEF3 NFE2 PRDM16 RAMP1 PLXNC1 ACOT13 TEK VAMP5 TET1 PLSCR4 SOX4 GSAP
ADCY9 PAFAH2 IGDCC4 DEPTOR PYCARD HIGD1C SPEG KIT VNN1 APPL2 TTC8 H3-3A CRISPLD1 PHPT1 RASSF4 DIPK1B PIK3IP1 TRIM65 SLC14A1 SCAPER FMO5 CBFA2T3 GULP1 MCEE SIRT3
FOXRED2 PCBD2 RAB37 H3-5 SPNS2 GRN SLC6A15 TRPC6 PPARGC1A RPS6KA5 HLF HMGN3 GFI1 HS1BP3 PTPN18 ANP32CP SULT1A1 EHBP1 GALNT12 NEIL1 TIMP2 IKBIP
